GO term: GDP biosynthetic process
Species: Rattus norvegicus
Database: Gene Ontology annotations
Description: The chemical reactions and pathways resulting in the formation of GDP, guanosine 5'-diphosphate.
Identifier: GO:0046711
Synonyms: GDP anabolism; GDP biosynthesis; GDP formation; GDP synthesis
Parent terms: is a purine ribonucleotide biosynthetic process; is a purine ribonucleoside diphosphate biosynthetic process; is a GDP metabolic process
Aspect: biological process
Evidence codes: IDA direct assay

Genes annotated directly (1):
- Guk1 (guanylate kinase 1): involved in, IDA PMID:4307347
